cobalt ion transport
Sus scrofa, Gene Ontology annotations

The directed movement of cobalt (Co2+) ions into, out of or within a cell, or between cells, by means of some agent such as a transporter or pore.

Identifier: GO:0006824
Synonyms: cobalt transport
Parent terms: is a transition metal ion transport; is a monoatomic cation transmembrane transport
Aspect: biological process
Evidence codes: IEA electronic annotation

Genes annotated directly (2):
- MMGT1 (membrane magnesium transporter 1): involved in, IEA
- SLC41A2 (solute carrier family 41 member 2): involved in, IEA
